# tubulin deacetylase activity

Organism: Bos taurus
Source: Gene Ontology annotations
Aspect: molecular function
Evidence codes: IEA electronic annotation

Catalysis of the reaction: N-acetyl(alpha-tubulin) + H2O = alpha-tubulin + acetate.

Genes annotated directly (2):
- HDAC6 (histone deacetylase 6): enables, IEA
- SIRT2 (sirtuin 2): enables, IEA

Identifier: GO:0042903
Parent terms: is a hydrolase activity, acting on carbon-nitrogen (but not peptide) bonds, in linear amides; is a protein lysine deacetylase activity
